microRNA set: UDP-glucose transmembrane transporter activity (GO:0005460)
Species: Mus musculus
Database: miEAA, GO Annotations indirect mature

microRNAs (29):
mmu-miR-100-5p, mmu-miR-1194, mmu-miR-1195, mmu-miR-125b-2-3p, mmu-miR-1264-3p, mmu-miR-1843b-5p, mmu-miR-1955-5p, mmu-miR-24-3p, mmu-miR-26a-5p, mmu-miR-26b-5p, mmu-miR-3089-5p, mmu-miR-3106-5p, mmu-miR-3471, mmu-miR-3475-3p, mmu-miR-369-3p, mmu-miR-374b-5p, mmu-miR-466b-3p, mmu-miR-466c-3p, mmu-miR-466l-3p, mmu-miR-466p-3p, mmu-miR-468-3p, mmu-miR-5114, mmu-miR-5133, mmu-miR-546, mmu-miR-710,
mmu-miR-743a-3p, mmu-miR-743b-3p, mmu-miR-99a-5p, mmu-miR-99b-5p
